# TG(16:1(9Z)/18:3(6Z,9Z,12Z)/20:5(5Z,8Z,11Z,14Z,17Z))

Organism: Homo sapiens
Source: Harmonizome dataset HMDB Metabolites of Enzymes
Set type: metabolite
Association: protein-metabolite associations by manual literature curation
Measurement: association by literature curation

Genes (34):
MTTP, MOGAT2, MGLL, APOC3, PNLIP, LPL, CEL, SLC27A1, PNPLA3, LIPC, MOGAT3, LIPA, PNLIPRP1, LIPE, CES1, PNPLA4, PLB1, APOB, CETP, DGAT1, LIPG, DGAT2, APOA5, CPT1B, LIPF,
PNLIPRP2, CPT1A, P4HB, APOA4, APOA1, CPT2, MOGAT1, CD36, APOE

Link: http://www.hmdb.ca/metabolites/HMDB48783
